PFOCR Pathways 2023
Organism: Homo sapiens
Source: Enrichr
Each entry lists genes read from a pathway figure of a published paper.

PMC7648118 F2: RAPSN, LRP4, MUSK, UTRN, GABPA
PMC7092451 F6: DDX5, PIK3R5, ACTG1, HCLS1, FN1, SOS2, EZR
PMC7925916 F2: HAL, HAT1, AK1, DLD, CBL
PMC7569567 F8: BCR, RELA, CD40, LTB, TRAF3, TRAF2, RELB
PMC6571165 F1: CEBPB, CITED4, SRF, BAX, PTEN, SAV1, LAT
PMC7956893 F4: CASP8, BAX, PPL, MMP9, DNMT1, EZH2
PMC7971547 F3: ZBP1, MYD88, IRF1, AIM2, CARD9, NLRP3
PMC7521558 F7: CDK6, CDH2, CDH1, CDK4, CD24, CD44
PMC7407016 F1: IRS1, BRCA1, MTOR, EGFR, IGF1R
PMC7461110 F1: GLS2, TIGAR, BCL2, BAX, ATM, PLG, ATR, MDM2
PMC7464161 F8: IRS1, AIP, IGF1, TSC2, TSC1, MTOR
PMC4021685 F1: LOX, TRADD, IFNG, FADD, TNF, TRAF2, CD36, BID
PMC7010923 F2: TGFB1, AR, ACE2, NIN, ILK, MTOR
PMC7370863 F1: BTN3A2, BTN2A2, BTN3A1, BTN2A1, KLHL27
PMC6814307 F1: PTH, CYP27B1, CYP24A1, CYP2R1, FGF23
PMC7692959 F3: FUS, SP1, MMP2, XIAP, E2F1, TAB2, TAB1, EGFR
PMC4587803 F3: C4B, C5, C6, C7, TCN1, C4A, C2, C3
PMC4077819 F5: C4B, C5, TCN1, CP, C4A, C2, C3
PMC1867237 F3: WNT10B, GSK3B, APC, DVL1, ERBB2, MYC, WNT1, FGF3
PMC7765462 F10: SIGMAR1, NR1I4, CA2, STIM1, CAV1, ORAI1
PMC7279404 F2: CXCL10, TLR9, TNFRSF10B, CYP2E1, MSC
PMC7999163 F2: ARC, NPY, CCK, AGRP, PYY
PMC4705542 F5: ARC, VGF, CRABP2, DIO2, DIO3
PMC4910120 F4: MYD88, DNASE1, TLR9, TLR7, TYK2, JAK1, PDC
PMC7195637 F7: IRF4, HIF1A, DEPTOR, MTOR, FOXO1
PMC7464452 F2: SHH, FGFR1, FGF10, FGF2, FGFR2
PMC7865618 F2: IL33, IL36A, IL36B, IL1R1, NLRP3
PMC7299722 F1: FIS1, TOP2B, OPA1, MFN2, BAX
PMC6169812 F1: SRC, CDH5, TRIO, HEG1, CCM2, RASIP1, RAB11A, EPS8
PMC8044931 F2: SSB, SRC, BCL2, ATM, BRCA1, EGFR, ATR
PMC7375019 F1: IL22, ACE, IL22B, NLRP3, HMGB1, DPP4
PMC7923165 F3: GSN, INS2, APC, PXN, F2, INS, DOCK1, VCL
PMC7059861 F1: GPR35, KYNU, HAAO, AHR, KMO, IDO2
PMC7438746 F4: MAF, PPARA, STAT3, TFEB, HIF1A
PMC7906172 F9: TGFB1, SMAD3, SMAD2, SMAD4, PLOD2, TGFBR1, TGFBR2
PMC4584235 F6: MYD88, STAT3, TRAF6, TNF, TLR4, RUNX3
PMC3206369 F1: INPP4B, RHEB, PI3, PTEN, TSC2, MTOR
PMC4644789 F1: CRTC2, BDNF, GCGR, CRH, GC, SHE
PMC7338450 F4: VIT, NOTCH1, HAS2, ATG14, ATG13, ATG12
PMC7956553 F3: GSK3B, CAT, TSC2, TSC1, EIF4E, MTOR
